Organism: Homo sapiens
Source: Enrichr library Rummagene transcription factors
Set type: gene sets mined from supplementary tables of open-access papers
Resource: https://rummagene.com/

Genes (681):
ABHD16B, ABTB2, ACER2, ACSL4, ACTA1, ACTBL2, ACTN3, ACTRT3, ADAM32, ADAMTS1, ADGRF4, ADHFE1, ADM, ADRB2, ADSS1, AGBL2, AHSA1, AKAP5, ALDOC, ALG1, ALG12, ALG1L2, ALOXE3, AMPD1, ANKAR,
ANKRD1, ANKRD10, ANKRD37, ANKRD54, ANKRD61, ANO8, AOC2, AOC3, AP4B1, APBA3, APTX, ARC, ARHGEF1, ARHGEF17, ARID3A, ARID4A, ARL14EPL, ARL4D, ARL9, ASTL, ATF3, ATF7IP2, ATG9A, ATMIN, ATOSA,
ATP1B2, ATP2B3, B3GALT4, BAAT, BAG3, BCL2L11, BCL2L15, BCL6, BDKRB1, BHLHE41, BTBD19, BTG2, BTK, C5AR1, CABYR, CACYBP, CARNS1, CASS4, CASTOR1, CATSPER3, CATSPERH, CBX4, CBY1, CCDC121, CCDC30,
CCIN, CD14, CD68, CDK2AP2, CDK5R1, CDKL2, CDKL3, CDKN1A, CDKN1C, CDKN2A, CDKN2B, CDNF, CELSR3, CENATAC, CFAP53, CFL1, CFP, CGAS, CHADL, CHRFAM7A, CHRNA5, CHRNA7, CHRNB1, CIRBP, CITED2,
CLDN3, CLK1, CLU, CNIH2, CNTD1, COL1A1, COL7A1, CPEB4, CPT1C, CRABP2, CREB5, CRELD1, CRIP1, CRISPLD2, CRY2, CRYAB, CRYBA4, CRYGS, CSPG5, CSRNP1, CSRNP2, CSRP2, CTSL, CTSV, CXCL11,
CXCL14, CYP2C18, CYTH2, DAND5, DBP, DCAF4, DCAF4L1, DCAF4L2, DCAF8, DCLRE1B, DCUN1D3, DDAH2, DEDD2, DEFB115, DGKE, DHDH, DIO3, DLG4, DLL4, DLX2, DLX3, DNAJA4, DNAJB1, DNAJB2, DNAJB4,
DNAJB6, DNAJC24, DNAJC28, DNAJC4, DRD4, DTX2, DUSP1, DUSP10, DUSP16, DUSP5, DUSP8, EDN1, EEF1D, EFCAB12, EFEMP2, EFNA2, EGR1, EGR2, EGR3, EGR4, EHD1, EID3, EIF1AD, ELAVL3, ELF3,
EMP1, ENGASE, ENO2, ENTPD4, EPM2AIP1, EPPK1, ERO1B, F13B, FABP3, FAM161A, FAM209A, FAM209B, FAM222A, FAM227A, FAM25A, FAM25C, FAM25G, FAU, FBLL1, FBXO47, FBXO48, FBXW10, FBXW10B, FCGRT, FERMT3,
FGF11, FGF18, FKBP4, FNDC7, FOS, FOSB, FOXD4, FOXD4L1, FOXD4L3, FOXD4L4, FOXD4L5, FOXD4L6, FOXJ1, FOXL1, FRG2, FRG2B, FRG2C, FRZB, GABARAPL1, GABARAPL3, GADD45B, GADD45G, GARIN4, GBX2, GCNT4,
GDF15, GDF9, GEM, GFPT2, GLB1L, GLUL, GNA15, GNAI3, GPANK1, GPBP1, GPHRA, GPHRB, GPR146, GPR50, GPR83, GRHL1, GSTM2, H2AC25, H2AC4, H2AC8, H2BC11, H2BC18, H2BC5, H3C13, H3C14,
H3C15, H3C2, HBEGF, HBQ1, HERPUD1, HES1, HEXIM1, HEY1, HIBCH, HIPK4, HOXB6, HPX, HSP90AA1, HSP90AA4P, HSPA1A, HSPA1B, HSPA1L, HSPA2, HSPA4L, HSPB8, HSPG2, HSPH1, HYAL1, ID2, IER2,
IER3, IER5, IER5L, IFFO1, IFNE, IL17RE, ING1, INTS2, INTS6, IQCN, IRF1, ITFG2, JMJD6, JUN, JUNB, JUND, KBTBD8, KCNJ2, KCTD11, KDM2A, KDM5A, KIF26A, KLC1, KLF10, KLF2,
KLHL15, KRT6A, KRT6B, KRT6C, KRTAP10-1, KRTAP10-10, KRTAP10-11, KRTAP10-12, KRTAP10-2, KRTAP10-3, KRTAP10-4, KRTAP10-5, KRTAP10-6, KRTAP10-8, KRTAP10-9, KRTAP5-10, KRTAP5-2, KRTAP5-7, LAG3, LAMA5, LCN10, LCN12, LCT, LDHAL6A, LDHAL6B,
LDHC, LEAP2, LENEP, LENG1, LENG8, LETM2, LGALS2, LGALS4, LMLN, LNP1, LPAR5, LRATD1, LRIF1, LRP2BP, LRRC23, LRRC37A, LRRC37A2, LRRC37A3, LRRC37B, LRRC59, LRRIQ4, LRRN4CL, LSMEM1, LY6G6C, MAFA,
MAFB, MAFF, MAP1LC3B, MAP1LC3B2, MAP3K8, MC1R, MCL1, MEFV, METTL16, MFGE8, MKNK2, MMP25, MMRN2, MOBP, MPDU1, MRC1, MRPL18, MSH4, MSX1, MTMR11, MUC1, MUC16, MUC20, MXD1, MXRA8,
MYL12A, MYL12B, MYLIP, MYLK2, MYO1A, MZB1, NABP1, NANOS1, NDRG1, NEDD9, NEU1, NFKBIZ, NGRN, NHLH1, NKRF, NMB, NOXRED1, NPC1L1, NPPC, NQO2, NR4A1, NR4A2, NR4A3, NRARP, NUCB1,
NUDT22, NUDT4, NUTM2A, NUTM2B, NUTM2D, NUTM2E, NUTM2F, NUTM2G, NXF1, NXT2, OR1B1, OR2B6, OR2K2, OSCP1, OSER1, OTUD1, OVGP1, PCBD2, PCID2, PCMTD2, PCSK7, PDE4DIP, PDIA6, PDZK1, PDZK1P1,
PFKFB4, PGF, PHEX, PHKG1, PHLDA1, PHLDA2, PIK3R3, PILRB, PKD1, PLA2G10, PLAC8L1, PLEKHO2, PLVAP, PLXNA3, PNLDC1, PNMA8A, POLG2, POU3F1, PPM1N, PPP1R10, PPP1R15A, PPP1R27, PPP2R2B, PRDM7, PRDM9,
PRKD2, PROCA1, PRRT2, PRSS55, PRTN3, PRX, PTGER4, PTK6, PTPN22, PTPN6, PYGM, RAB26, RAB44, RASA4, RASA4B, RASD1, RASL11A, RASSF9, RGS16, RGS2, RHEBL1, RHOV, RND1, RND2, RNF151,
ROPN1L, RPL31, RPL3L, RPS20, RPS28, RRAD, RSRC2, RSRP1, RTL5, RUMY1, RUMY2, RUMY3, RUMY4, RXRA, SAT1, SCRIB, SCX, SECISBP2, SELENOK, SELPLG, SEMA4A, SERINC4, SERPINH1, SERTAD1, SHISA2,
SLC23A3, SLC26A4, SLC35A2, SLC45A2, SLC5A5, SLC6A13, SLC6A3, SLC8A2, SLC9A3, SLCO1C1, SLFN14, SMAD7, SMG1, SNAI1, SNIP1, SOCS1, SOX9, SPDYA, SPRY4, SRD5A1, SRGAP2, SRSF1, SSU72, SSX1, SSX2,
SSX2B, SSX3, SSX4, SSX4B, SSX5, SSX6P, SSX7, SSX8P, SSX9P, STARD5, STARD9, STRC, STRCP1, SYCE2, SYF2, SYN1, TAMALIN, TARM1, TAS2R10, TAS2R13, TAS2R14, TAS2R19, TAS2R20, TAS2R30, TAS2R31,
TAS2R33, TAS2R36, TAS2R43, TAS2R45, TAS2R46, TAS2R50, TAS2R60, TBR1, TBX3, TCEAL9, TCP1, TCTA, TENT5A, TENT5B, TENT5C, TEX14, TEX19, TEX29, THOC6, THSD1, TIGD3, TJP3, TLR7, TMC4, TMED6,
TMEM139, TMEM204, TMEM208, TMEM223, TMEM81, TMEM88, TMEM89, TMEM95, TMPRSS9, TNF, TNFSF14, TPD52L2, TPI1, TPP1, TPT1, TPT1P8, TRIB1, TRIM15, TRIM43, TRIM43B, TRIM49, TRIM49B, TRIM49C, TRIM49D1, TRIM49D2,
TRIM50, TRIM51, TRIM51G, TRIM64, TRIM64B, TRIM64C, TRIM69, TRIM72, TRIM77, TRIML2, TRMT112, TRNP1, TRPV1, TSC22D2, TSPYL2, TSPYL4, TTC21B, TUBB1, TULP2, UBA7, UBALD2, UBC, UBE2C, UCN2, UCP3,
ULBP1, ULBP2, ULBP3, UPK1A, UPP1, USP17L1, USP17L10, USP17L11, USP17L12, USP17L13, USP17L15, USP17L17, USP17L18, USP17L19, USP17L2, USP17L20, USP17L21, USP17L22, USP17L24, USP17L25, USP17L26, USP17L27, USP17L28, USP17L29, USP17L3,
USP17L30, USP17L4, USP17L5, USP17L6P, USP17L7, USP17L8, USP18, USP41P, USP50, USPL1, VAMP1, VGF, VHL, VWA7, WBP2, WDR38, WEE1, ZBTB21, ZC3H12A, ZFAND2A, ZFP36, ZG16B, ZNF250, ZNF251, ZNF296,
ZNF394, ZNF436, ZNF473, ZNF597, ZNHIT2, ZSWIM3

Gene set: PMC8242083-41467 2021 24064 MOESM4 ESM.txt--HSF1 HSF1
Study: PMC8242083
